Organism: Homo sapiens
Source: Alliance of Genome Resources disease annotations
Evidence codes: IDA direct assay

Associated genes (1):
- IL1RN (interleukin 1 receptor antagonist): implicated, IDA PMID:24068863

Disease: dacryocystitis
An acute inflammation of lacrimal passage that is characterized by inflammation of the lacrimal sac, has symptom conjunctivitis and has symptom purulent discharge.
Identifier: DOID:9938
Synonyms: dacryocystitides
Parent terms: is a lacrimal apparatus disease; is a acute inflammation of lacrimal passage
